Organism: Macaca mulatta
Source: Gene Ontology annotations
Aspect: biological process
Evidence codes: IEA electronic annotation

Genes annotated directly (1):
- RTEL1 (regulator of telomere elongation helicase 1): involved in, IEA

GO term: DNA strand displacement
The rejection of the broken 3' single-strand DNA molecule that formed heteroduplex DNA with its complement in an intact duplex DNA. The Watson-Crick base pairing in the original duplex is restored. The rejected 3' single-strand DNA molecule reanneals with its original complement to reform two intact duplex molecules.
Identifier: GO:0000732
Synonyms: strand displacement
Parent terms: is a DNA metabolic process; part of DNA recombination
